# abdominal dorsal multidendritic neuron ddaA

Organism: Drosophila melanogaster
Source: Alliance of Genome Resources curated wild-type expression

Larval ddaA neuron with its soma in an abdominal segment. It does not persist into the adult stage (Shimono et al., 2009).

Genes expressed here (2):
- dar1 (dendritic arbor reduction 1): (embryonic stage 13, immunohistochemistry) PMID:21368042
- nompC (no mechanoreceptor potential C): (third instar larval stage, in situ reporter) PMID:21931740

Identifier: FBbt:00002386
Parent terms: is a larval dorsal multidendritic neuron ddaA; is a abdominal dorsal multidendritic neuron
